Organism: Candida albicans SC5314
Source: Gene Ontology annotations
Aspect: molecular function
Evidence codes: IBA biological aspect of ancestor; ISA sequence alignment

Genes annotated directly (2):
- BNA31: enables, ISA PMID:17425674
- CAALFM_C114270WA: enables, IBA

GO term: arylformamidase activity
Catalysis of the reaction: N-formyl-L-kynurenine + H2O = formate + L-kynurenine.
Identifier: GO:0004061
Parent terms: is a hydrolase activity, acting on carbon-nitrogen (but not peptide) bonds, in linear amides
